Organism: Candida tropicalis MYA-3404
Source: Gene Ontology annotations
Aspect: molecular function
Evidence codes: IEA electronic annotation

Genes annotated directly (1):
- GCF1 (Gcf1p): enables, IEA

GO term: four-way junction DNA binding
Binding to a DNA segment containing four-way junctions, also known as Holliday junctions, a structure where two DNA double strands are held together by reciprocal exchange of two of the four strands, one strand each from the two original helices.
Identifier: GO:0000400
Synonyms: Holliday junction binding
Parent terms: is a DNA secondary structure binding
